# Connective Tissue Disease

Organism: Homo sapiens
Source: Enrichr library GeDiPNet 2023
Set type: genes associated with a disease
Resource: http://gedipnet.bicnirrh.res.in/

Genes (24):
- ACTA2 (actin alpha 2, smooth muscle)
- ACVR1 (activin A receptor type 1)
- COL11A1 (collagen type XI alpha 1 chain)
- COL11A2 (collagen type XI alpha 2 chain)
- COL2A1 (collagen type II alpha 1 chain)
- COL5A1 (collagen type V alpha 1 chain)
- COL5A2 (collagen type V alpha 2 chain)
- COL9A2 (collagen type IX alpha 2 chain)
- COL9A3 (collagen type IX alpha 3 chain)
- EMILIN1 (elastin microfibril interfacer 1)
- FBN1 (fibrillin 1)
- FLCN (folliculin)
- NOTCH1 (notch receptor 1)
- PIEZO2 (piezo type mechanosensitive ion channel component 2)
- PKD1 (polycystin 1, transient receptor potential channel interacting)
- PKD2 (polycystin 2, transient receptor potential cation channel)
- PLOD3 (procollagen-lysine,2-oxoglutarate 5-dioxygenase 3)
- PRDM5 (PR/SET domain 5)
- SLC39A13 (solute carrier family 39 member 13)
- SMAD3 (SMAD family member 3)
- STAMBPL1 (STAM binding protein like 1)
- TGFBR2 (transforming growth factor beta receptor 2)
- TPSAB1 (tryptase alpha/beta 1)
- ZNF469 (zinc finger protein 469)
